Organism: Homo sapiens
Source: ChEA3 tissue library, breast
Content: genes co-expressed with the factor in samples of this tissue

Co-expressed genes (300):
CTD-2126E3.5, SLC60A2, GLB1L, POM121L14P, EEF1GP7, OR7E155P, USP17L11, TUBB8P6, USP17L9P, SAPCD2P3, USP17L15, TLL2, RFTN2, DUX4, MACROD2, RYR3, DUX4L21, AC019109.1, RP11-384D10.1, RP11-286N22.8, PRLHR, POLR3K, MTND2P12, CPNE6, ZBTB8B,
PCDHA9, OTUD7B, GPR137C, SLC35F4, EFHC1, ZNF490, RP11-332G1.1, UGT3A1, SCIMP, SLC22A2, ZNF585A, PCDHA12, KB-1027C11.4, XRCC6P5, IZUMO1, CHST5, CLEC4M, FRMPD2, FRMD1, RP11-5P18.11, MST1L, USP17L10, TMEM72, TNFRSF9, MTCO2P24,
DUX4L47, RP11-597D13.7, H2ACP1, IGHVII-31-1, ARHGAP42P5, KRTAP23-1, ANXA13, OR2W5, AP000457.2, ZFYVE9P2, ZNF660, FRMPD1, SYT15, PRPF38AP1, AC092568.1, SPATA31D2P, RP11-261B23.1, IZUMO2, IPPKP1, OR6C3, OR9G9, OR1L8, GS1-388B5.5, MARK2P14, PIK3R5,
GS1-388B5.4, RP11-368M16.5, SPATA3, SLC47A1P1, BST1, CH17-13I23.2, HTR6, NPFF, RP11-64C12.9, RP11-260A9.1, RP11-359P18.8, RP11-34H11.3, RP5-1025A1.2, TBC1D3P6, POU5F1P2, DNAJC19P2, AP000350.7, AC005154.7, CCKAR, CEACAMP3, OR10G3, SAPCD2P2, OR7G1, RFKP1, RP11-85L21.5,
GEMIN2P1, ASCL5, DUX4L12, TRMT112P7, VGLL2, EEF1DP8, RP11-357G3.1, ABT1P1, CSTP1, RP11-31H15.2, PRELID3A, RP4-657M3.2, RP11-453D16.1, SRIP1, RP11-793H13.10, AHCYP4, COX11P1, ITGB7, OR13C6P, RP11-218C23.1, RPS12P27, AC017081.2, LRRC37A5P, RP11-468E2.6, SNX18P27,
PDX1, TMEM247, AZIN2, IGHVII-30-1, ZNF843, USP17L17, FMO8P, OR1M4P, AC006499.3, TREHP1, MTND1P26, IGLV3-30, RP11-211A18.1, FAM90A4P, FAM182B, RP11-61K20.1, LRRC14, RP11-15J10.8, SPHKAP, MTCO1P51, RP11-687F6.4, UBA52P5, PAWRP1, C5orf52, CRIPTOP7,
NEXMIF, THAP7, RP11-72M10.4, CDK2AP2P2, HMGB1P39, PSORS1C1, CTD-2509G16.1, FAM90A24, RP11-59K5.1, EIF4E1B, STRADBP1, PLA2G4D, UBQLN4P1, RP11-326L9.2, TMEM236, OR2G2, H2AZP1, RP11-73M18.11, RPS2P28, HAND1, GJD3, RP11-314A15.2, OR5M12P, IGLCOR22-2, DUX4L32,
SPZ1, PNPLA1, RP11-191H23.1, GSTA11P, HSPA12A, RP11-586E1.1, USP17L8, RP11-301G19.2, PEX16, SALL4P5, RP11-46D6.4, KRT18P38, RP11-876N24.1, DUX4L46, RP11-46P12.1, SPEM2, RP11-567B20.1, OR10AA1P, AADACL3, NKX2-4, POLR3GP2, RP11-46D6.5, CTD-2037K23.1, FAM90A22, SPEM1,
OR2AQ1P, LL22NC03-84E4.11, HIGD1AP17, AC018735.1, L1TD1, IFNWP4, TRBVB, RP11-23B5.2, OR2S1P, OR5BJ1P, RP11-446H18.1, RP11-537H15.4, CHCHD2P8, LRRC74A, RP11-393N4.1, ERG, CH17-248H7.3, RP11-340I6.4, RP11-56P9.6, IGHEP1, RP11-344A7.1, AK6P1, RP3-422G23.4, SULT1C4, OR51E2,
RP11-811I15.1, CFAP68, RP11-438F14.10, HMGB3P2, RP11-12A20.7, RP11-536C10.12, TRMT9B, HCRTR1, RP11-485B17.10, MYH7, APOBEC3D, AP000721.4, SPMIP10, REG3A, RP5-879K22.1, TNP1, COQ6, Z84721.4, POU4F3, CLEC4GP1, FRMPD2B, MTCP1, CALHM1, RP1-31B8.1, CTC-360J11.7,
OR7E111P, GGN, RP5-837I24.1, RPL7P22, TUBB1P1, PSORS1C2, BUB1B-PAK6, RP11-123G9.1, AC009487.6, RP11-321E2.2, RP11-272G22.3, ANHX, DEFB133, RP11-467D10.2, STMN4, WI2-2334D6.1, FRMPD3, SIRT5, CPQ, IGKV1OR1-1, FTLP6, RP11-812E19.5, CHRNA6, CTBP2P4, PRDM7,
GRID2, CCR9, TAF3, RP11-81B10.2, ZNF566, ZNF583, SUN3, SLC35G4, OR13K1P, OR2W4P, MAF, PCDHA2, OR2G6, VNN3P, RP11-432M8.5, AGMO, GRIN3A, RUNX3, RP11-379K17.2, ANKRD54P1, CIMAP2, RP1-34L19.1, RP11-74M13.6, RP5-1121H13.1, MROH8

Transcription factor: NPAS3 (neuronal PAS domain protein 3)
